GO0003823 antigen binding
Mus musculus, miEAA, miRWalk GO mature

microRNAs (4):
- mmu-mir-132
- mmu-miR-132-3p
- mmu-miR-17-5p
- mmu-miR-26a-5p
